SS18 (SS18 subunit of BAF chromatin remodeling complex)
Homo sapiens, TransmiR v3, ChIP-seq

Level 1: binding at a predicted promoter (444):
hsa-let-7a-1, hsa-let-7d, hsa-let-7f-1, hsa-let-7g, hsa-mir-101-1, hsa-mir-10393, hsa-mir-10396a, hsa-mir-10396b, hsa-mir-10397, hsa-mir-10399, hsa-mir-103a-2, hsa-mir-103b-2, hsa-mir-10400, hsa-mir-10401, hsa-mir-10523, hsa-mir-10526, hsa-mir-10a, hsa-mir-11399, hsa-mir-11401, hsa-mir-1181, hsa-mir-1183, hsa-mir-1184-1, hsa-mir-1199, hsa-mir-1200, hsa-mir-1205,
hsa-mir-1206, hsa-mir-1207, hsa-mir-12114, hsa-mir-12115, hsa-mir-12118, hsa-mir-12119, hsa-mir-12122, hsa-mir-12125, hsa-mir-12126, hsa-mir-12128, hsa-mir-12130, hsa-mir-12133, hsa-mir-12135, hsa-mir-12136, hsa-mir-1225, hsa-mir-1226, hsa-mir-1229, hsa-mir-1231, hsa-mir-1233-2, hsa-mir-1234, hsa-mir-1237, hsa-mir-1245b, hsa-mir-125b-1, hsa-mir-1260b, hsa-mir-1269b,
hsa-mir-1277, hsa-mir-1284, hsa-mir-1285-2, hsa-mir-1288, hsa-mir-1289-2, hsa-mir-129-2, hsa-mir-1293, hsa-mir-1296, hsa-mir-1301, hsa-mir-1302-10, hsa-mir-1302-2, hsa-mir-1302-3, hsa-mir-1302-5, hsa-mir-1302-7, hsa-mir-1305, hsa-mir-132, hsa-mir-137, hsa-mir-139, hsa-mir-140, hsa-mir-141, hsa-mir-142, hsa-mir-143, hsa-mir-145, hsa-mir-146b, hsa-mir-150,
hsa-mir-151a, hsa-mir-153-1, hsa-mir-1538, hsa-mir-154, hsa-mir-181c, hsa-mir-181d, hsa-mir-185, hsa-mir-190a, hsa-mir-192, hsa-mir-193b, hsa-mir-194-2, hsa-mir-197, hsa-mir-1972-1, hsa-mir-1972-2, hsa-mir-200a, hsa-mir-200b, hsa-mir-200c, hsa-mir-212, hsa-mir-219a-1, hsa-mir-22, hsa-mir-2392, hsa-mir-23a, hsa-mir-23b, hsa-mir-24-1, hsa-mir-24-2,
hsa-mir-2682, hsa-mir-27a, hsa-mir-27b, hsa-mir-2909, hsa-mir-296, hsa-mir-298, hsa-mir-29b-2, hsa-mir-29c, hsa-mir-30a, hsa-mir-30c-2, hsa-mir-3117, hsa-mir-3124, hsa-mir-3125, hsa-mir-3135a, hsa-mir-3139, hsa-mir-3143, hsa-mir-3145, hsa-mir-3158-2, hsa-mir-3159, hsa-mir-3162, hsa-mir-3164, hsa-mir-3173, hsa-mir-3176, hsa-mir-3178, hsa-mir-3179-1,
hsa-mir-3179-2, hsa-mir-3179-3, hsa-mir-3179-4, hsa-mir-3180-1, hsa-mir-3180-2, hsa-mir-3180-3, hsa-mir-3180-5, hsa-mir-3183, hsa-mir-3184, hsa-mir-3185, hsa-mir-3188, hsa-mir-3190, hsa-mir-3193, hsa-mir-3194, hsa-mir-3198-2, hsa-mir-3199-1, hsa-mir-3200, hsa-mir-320e, hsa-mir-330, hsa-mir-33b, hsa-mir-342, hsa-mir-34a, hsa-mir-3610, hsa-mir-3614, hsa-mir-3615,
hsa-mir-3622a, hsa-mir-3646, hsa-mir-3648-1, hsa-mir-3648-2, hsa-mir-3649, hsa-mir-3657, hsa-mir-365a, hsa-mir-3660, hsa-mir-3661, hsa-mir-3664, hsa-mir-3666, hsa-mir-3668, hsa-mir-3671, hsa-mir-3675, hsa-mir-3679, hsa-mir-3680-2, hsa-mir-3681, hsa-mir-3686, hsa-mir-3688-1, hsa-mir-3688-2, hsa-mir-371b, hsa-mir-377, hsa-mir-3908, hsa-mir-3913-1, hsa-mir-3913-2,
hsa-mir-3914-1, hsa-mir-3919, hsa-mir-3925, hsa-mir-3926-2, hsa-mir-3927, hsa-mir-3928, hsa-mir-3929, hsa-mir-3934, hsa-mir-3940, hsa-mir-3943, hsa-mir-3976, hsa-mir-4251, hsa-mir-4256, hsa-mir-4258, hsa-mir-4260, hsa-mir-4266, hsa-mir-4276, hsa-mir-4280, hsa-mir-4282, hsa-mir-4289, hsa-mir-429, hsa-mir-4296, hsa-mir-4298, hsa-mir-4322, hsa-mir-4420,
hsa-mir-4425, hsa-mir-4429, hsa-mir-4432, hsa-mir-4439, hsa-mir-4442, hsa-mir-4443, hsa-mir-4460, hsa-mir-4462, hsa-mir-4464, hsa-mir-4465, hsa-mir-4472-2, hsa-mir-4483, hsa-mir-4486, hsa-mir-4489, hsa-mir-4492, hsa-mir-4496, hsa-mir-4505, hsa-mir-4508, hsa-mir-4513, hsa-mir-4514, hsa-mir-4518, hsa-mir-4519, hsa-mir-4520-2, hsa-mir-4524a, hsa-mir-4526,
hsa-mir-4528, hsa-mir-4530, hsa-mir-4531, hsa-mir-4632, hsa-mir-4638, hsa-mir-4640, hsa-mir-4648, hsa-mir-4649, hsa-mir-4655, hsa-mir-466, hsa-mir-4660, hsa-mir-4665, hsa-mir-4666a, hsa-mir-4667, hsa-mir-4669, hsa-mir-4670, hsa-mir-4672, hsa-mir-4674, hsa-mir-4681, hsa-mir-4683, hsa-mir-4690, hsa-mir-4691, hsa-mir-4703, hsa-mir-4708, hsa-mir-4710,
hsa-mir-4711, hsa-mir-4716, hsa-mir-4731, hsa-mir-4736, hsa-mir-4737, hsa-mir-4746, hsa-mir-4749, hsa-mir-4753, hsa-mir-4755, hsa-mir-4756, hsa-mir-4757, hsa-mir-4758, hsa-mir-4761, hsa-mir-4766, hsa-mir-4776-2, hsa-mir-4780, hsa-mir-4787, hsa-mir-4793, hsa-mir-4794, hsa-mir-4795, hsa-mir-4796, hsa-mir-4802, hsa-mir-4803, hsa-mir-486-1, hsa-mir-486-2,
hsa-mir-496, hsa-mir-5003, hsa-mir-5004, hsa-mir-5087, hsa-mir-5088, hsa-mir-5092, hsa-mir-5093, hsa-mir-5186, hsa-mir-5188, hsa-mir-5190, hsa-mir-5191, hsa-mir-5194, hsa-mir-548aq, hsa-mir-548ax, hsa-mir-548bb, hsa-mir-548d-2, hsa-mir-548f-3, hsa-mir-548h-1, hsa-mir-548h-5, hsa-mir-548v, hsa-mir-548z, hsa-mir-551a, hsa-mir-551b, hsa-mir-554, hsa-mir-5584,
hsa-mir-5587, hsa-mir-5589, hsa-mir-5590, hsa-mir-561, hsa-mir-563, hsa-mir-564, hsa-mir-567, hsa-mir-568, hsa-mir-5684, hsa-mir-5688, hsa-mir-5690, hsa-mir-5692c-2, hsa-mir-5693, hsa-mir-5696, hsa-mir-5700, hsa-mir-5708, hsa-mir-572, hsa-mir-5787, hsa-mir-580, hsa-mir-582, hsa-mir-587, hsa-mir-596, hsa-mir-603, hsa-mir-604, hsa-mir-6071,
hsa-mir-6073, hsa-mir-6074, hsa-mir-6076, hsa-mir-6077, hsa-mir-6081, hsa-mir-6089-1, hsa-mir-6090, hsa-mir-611, hsa-mir-612, hsa-mir-6124, hsa-mir-6129, hsa-mir-6132, hsa-mir-615, hsa-mir-619, hsa-mir-626, hsa-mir-629, hsa-mir-635, hsa-mir-636, hsa-mir-639, hsa-mir-648, hsa-mir-649, hsa-mir-6501, hsa-mir-6510, hsa-mir-6511a-2, hsa-mir-6511a-3,
hsa-mir-6511b-1, hsa-mir-6511b-2, hsa-mir-6529, hsa-mir-659, hsa-mir-661, hsa-mir-670, hsa-mir-671, hsa-mir-6715b, hsa-mir-6716, hsa-mir-6717, hsa-mir-6719, hsa-mir-6721, hsa-mir-6724-1, hsa-mir-6724-2, hsa-mir-6724-3, hsa-mir-6724-4, hsa-mir-6728, hsa-mir-6730, hsa-mir-6731, hsa-mir-6732, hsa-mir-6739, hsa-mir-6745, hsa-mir-6746, hsa-mir-6748, hsa-mir-6757,
hsa-mir-6770-2, hsa-mir-6773, hsa-mir-6775, hsa-mir-6777, hsa-mir-6785, hsa-mir-6790, hsa-mir-6796, hsa-mir-6799, hsa-mir-6800, hsa-mir-6801, hsa-mir-6814, hsa-mir-6819, hsa-mir-6821, hsa-mir-6823, hsa-mir-6826, hsa-mir-6828, hsa-mir-6829, hsa-mir-6832, hsa-mir-6838, hsa-mir-6842, hsa-mir-6859-2, hsa-mir-6860, hsa-mir-6862-2, hsa-mir-6872, hsa-mir-6876,
hsa-mir-6880, hsa-mir-6883, hsa-mir-6885, hsa-mir-6887, hsa-mir-6889, hsa-mir-6894, hsa-mir-6895, hsa-mir-7-3, hsa-mir-7109, hsa-mir-7112, hsa-mir-7113, hsa-mir-7156, hsa-mir-7162, hsa-mir-759, hsa-mir-7703, hsa-mir-7706, hsa-mir-7844, hsa-mir-7846, hsa-mir-7847, hsa-mir-7850, hsa-mir-7855, hsa-mir-7973-1, hsa-mir-802, hsa-mir-8057, hsa-mir-8063,
hsa-mir-8067, hsa-mir-8071-1, hsa-mir-8075, hsa-mir-8076, hsa-mir-8078, hsa-mir-8485, hsa-mir-9-3, hsa-mir-921, hsa-mir-938, hsa-mir-941-1, hsa-mir-941-2, hsa-mir-941-3, hsa-mir-941-4, hsa-mir-941-5, hsa-mir-942, hsa-mir-9718, hsa-mir-9898, hsa-mir-9903, hsa-mir-9986

Level 2: binding at a promoter supported by high-throughput data (454):
hsa-let-7a-2, hsa-let-7a-3, hsa-let-7b, hsa-let-7c, hsa-let-7e, hsa-let-7i, hsa-mir-100, hsa-mir-101-2, hsa-mir-103a-1, hsa-mir-106b, hsa-mir-1178, hsa-mir-1180, hsa-mir-1204, hsa-mir-1227, hsa-mir-1236, hsa-mir-1243, hsa-mir-1244-1, hsa-mir-1248, hsa-mir-1253, hsa-mir-1254-1, hsa-mir-1255b-2, hsa-mir-1256, hsa-mir-125a, hsa-mir-125b-2, hsa-mir-1268b,
hsa-mir-1278, hsa-mir-1281, hsa-mir-1285-1, hsa-mir-1289-1, hsa-mir-129-1, hsa-mir-1291, hsa-mir-1292, hsa-mir-1303, hsa-mir-1304, hsa-mir-1306, hsa-mir-1307, hsa-mir-130a, hsa-mir-130b, hsa-mir-1322, hsa-mir-1343, hsa-mir-135b, hsa-mir-1469, hsa-mir-146a, hsa-mir-147b, hsa-mir-148a, hsa-mir-148b, hsa-mir-149, hsa-mir-1537, hsa-mir-1539, hsa-mir-15a,
hsa-mir-15b, hsa-mir-16-1, hsa-mir-16-2, hsa-mir-17, hsa-mir-181a-2, hsa-mir-181b-2, hsa-mir-182, hsa-mir-1825, hsa-mir-183, hsa-mir-186, hsa-mir-18a, hsa-mir-1908, hsa-mir-1909, hsa-mir-191, hsa-mir-1915, hsa-mir-193a, hsa-mir-195, hsa-mir-199a-1, hsa-mir-199a-2, hsa-mir-19a, hsa-mir-19b-1, hsa-mir-20a, hsa-mir-21, hsa-mir-210, hsa-mir-211,
hsa-mir-2116, hsa-mir-214, hsa-mir-218-1, hsa-mir-221, hsa-mir-222, hsa-mir-2276, hsa-mir-2277, hsa-mir-2278, hsa-mir-25, hsa-mir-26a-2, hsa-mir-26b, hsa-mir-28, hsa-mir-301a, hsa-mir-301b, hsa-mir-3064, hsa-mir-30b, hsa-mir-30c-1, hsa-mir-30d, hsa-mir-30e, hsa-mir-3115, hsa-mir-3121, hsa-mir-3122, hsa-mir-3127, hsa-mir-3128, hsa-mir-3129,
hsa-mir-3130-2, hsa-mir-3134, hsa-mir-3136, hsa-mir-3137, hsa-mir-3140, hsa-mir-3142, hsa-mir-3146, hsa-mir-3150a, hsa-mir-3153, hsa-mir-3155a, hsa-mir-3157, hsa-mir-3158-1, hsa-mir-3160-1, hsa-mir-3161, hsa-mir-3163, hsa-mir-3165, hsa-mir-3170, hsa-mir-3175, hsa-mir-3177, hsa-mir-3181, hsa-mir-3189, hsa-mir-3192, hsa-mir-3196, hsa-mir-3199-2, hsa-mir-320a,
hsa-mir-320b-2, hsa-mir-324, hsa-mir-339, hsa-mir-33a, hsa-mir-340, hsa-mir-3605, hsa-mir-3607, hsa-mir-3609, hsa-mir-361, hsa-mir-3611, hsa-mir-3613, hsa-mir-3618, hsa-mir-3619, hsa-mir-3650, hsa-mir-3651, hsa-mir-3652, hsa-mir-3653, hsa-mir-3654, hsa-mir-3655, hsa-mir-3656, hsa-mir-365b, hsa-mir-3662, hsa-mir-3680-1, hsa-mir-3684, hsa-mir-3690-1,
hsa-mir-378d-2, hsa-mir-378j, hsa-mir-3909, hsa-mir-3917, hsa-mir-3921, hsa-mir-3926-1, hsa-mir-3938, hsa-mir-3939, hsa-mir-3942, hsa-mir-3944, hsa-mir-423, hsa-mir-424, hsa-mir-425, hsa-mir-4263, hsa-mir-4287, hsa-mir-4293, hsa-mir-4307, hsa-mir-4315-1, hsa-mir-4315-2, hsa-mir-4421, hsa-mir-4424, hsa-mir-4434, hsa-mir-4435-1, hsa-mir-4435-2, hsa-mir-4438,
hsa-mir-4444-1, hsa-mir-4448, hsa-mir-4449, hsa-mir-4450, hsa-mir-4451, hsa-mir-4453, hsa-mir-4458, hsa-mir-4459, hsa-mir-4467, hsa-mir-4470, hsa-mir-4485, hsa-mir-4498, hsa-mir-4500, hsa-mir-4504, hsa-mir-4506, hsa-mir-450a-1, hsa-mir-450a-2, hsa-mir-450b, hsa-mir-4511, hsa-mir-4512, hsa-mir-4515, hsa-mir-4522, hsa-mir-4523, hsa-mir-454, hsa-mir-4633,
hsa-mir-4637, hsa-mir-4639, hsa-mir-4642, hsa-mir-4644, hsa-mir-4646, hsa-mir-4647, hsa-mir-4651, hsa-mir-4653, hsa-mir-4654, hsa-mir-4657, hsa-mir-4658, hsa-mir-4663, hsa-mir-4664, hsa-mir-4668, hsa-mir-4673, hsa-mir-4677, hsa-mir-4680, hsa-mir-4685, hsa-mir-4687, hsa-mir-4688, hsa-mir-4701, hsa-mir-4706, hsa-mir-4709, hsa-mir-4720, hsa-mir-4721,
hsa-mir-4722, hsa-mir-4723, hsa-mir-4724, hsa-mir-4725, hsa-mir-4727, hsa-mir-4728, hsa-mir-4730, hsa-mir-4738, hsa-mir-4741, hsa-mir-4742, hsa-mir-4743, hsa-mir-4744, hsa-mir-4762, hsa-mir-4763, hsa-mir-4769, hsa-mir-4773-1, hsa-mir-4774, hsa-mir-4775, hsa-mir-4777, hsa-mir-4779, hsa-mir-4781, hsa-mir-4782, hsa-mir-4785, hsa-mir-4786, hsa-mir-4797,
hsa-mir-4799, hsa-mir-4804, hsa-mir-484, hsa-mir-497, hsa-mir-4999, hsa-mir-499a, hsa-mir-5000, hsa-mir-5001, hsa-mir-5009, hsa-mir-5010, hsa-mir-503, hsa-mir-5047, hsa-mir-505, hsa-mir-5089, hsa-mir-5090, hsa-mir-5091, hsa-mir-5094, hsa-mir-542, hsa-mir-544b, hsa-mir-548a-3, hsa-mir-548ac, hsa-mir-548ah, hsa-mir-548al, hsa-mir-548at, hsa-mir-548aw,
hsa-mir-548c, hsa-mir-548d-1, hsa-mir-548e, hsa-mir-548f-2, hsa-mir-548h-3, hsa-mir-548j, hsa-mir-548n, hsa-mir-548o-2, hsa-mir-548s, hsa-mir-548u, hsa-mir-550a-2, hsa-mir-553, hsa-mir-556, hsa-mir-558, hsa-mir-5582, hsa-mir-5585, hsa-mir-5687, hsa-mir-569, hsa-mir-5697, hsa-mir-5702, hsa-mir-5706, hsa-mir-571, hsa-mir-574, hsa-mir-576, hsa-mir-578,
hsa-mir-581, hsa-mir-584, hsa-mir-586, hsa-mir-588, hsa-mir-589, hsa-mir-590, hsa-mir-591, hsa-mir-593, hsa-mir-597, hsa-mir-601, hsa-mir-607, hsa-mir-6070, hsa-mir-6075, hsa-mir-6079, hsa-mir-609, hsa-mir-6125, hsa-mir-613, hsa-mir-6133, hsa-mir-614, hsa-mir-616, hsa-mir-617, hsa-mir-618, hsa-mir-620, hsa-mir-621, hsa-mir-624,
hsa-mir-625, hsa-mir-627, hsa-mir-628, hsa-mir-630, hsa-mir-632, hsa-mir-640, hsa-mir-643, hsa-mir-644a, hsa-mir-6500, hsa-mir-6504, hsa-mir-6505, hsa-mir-6506, hsa-mir-6508, hsa-mir-6511a-1, hsa-mir-6512, hsa-mir-6513, hsa-mir-6514, hsa-mir-6516, hsa-mir-658, hsa-mir-664a, hsa-mir-6733, hsa-mir-6734, hsa-mir-6735, hsa-mir-6736, hsa-mir-6738,
hsa-mir-6749, hsa-mir-6750, hsa-mir-6751, hsa-mir-6755, hsa-mir-6758, hsa-mir-6759, hsa-mir-6761, hsa-mir-6762, hsa-mir-6766, hsa-mir-6770-1, hsa-mir-6770-3, hsa-mir-6771, hsa-mir-6772, hsa-mir-6776, hsa-mir-6779, hsa-mir-6780a, hsa-mir-6780b, hsa-mir-6781, hsa-mir-6783, hsa-mir-6789, hsa-mir-6797, hsa-mir-6798, hsa-mir-6802, hsa-mir-6803, hsa-mir-6804,
hsa-mir-6807, hsa-mir-6810, hsa-mir-6812, hsa-mir-6816, hsa-mir-6818, hsa-mir-6822, hsa-mir-6824, hsa-mir-6825, hsa-mir-6827, hsa-mir-6831, hsa-mir-6833, hsa-mir-6835, hsa-mir-6837, hsa-mir-6839, hsa-mir-6840, hsa-mir-6843, hsa-mir-6844, hsa-mir-6847, hsa-mir-6848, hsa-mir-6849, hsa-mir-6850, hsa-mir-6852, hsa-mir-6853, hsa-mir-6856, hsa-mir-6857,
hsa-mir-6859-1, hsa-mir-6859-3, hsa-mir-6861, hsa-mir-6862-1, hsa-mir-6864, hsa-mir-6865, hsa-mir-6868, hsa-mir-6869, hsa-mir-6874, hsa-mir-6875, hsa-mir-6877, hsa-mir-6878, hsa-mir-6879, hsa-mir-6882, hsa-mir-6884, hsa-mir-6886, hsa-mir-6890, hsa-mir-6892, hsa-mir-6893, hsa-mir-7-1, hsa-mir-7107, hsa-mir-711, hsa-mir-7111, hsa-mir-7150, hsa-mir-7160,
hsa-mir-7161, hsa-mir-761, hsa-mir-762, hsa-mir-765, hsa-mir-7705, hsa-mir-7851, hsa-mir-7853, hsa-mir-7854, hsa-mir-7856, hsa-mir-7974, hsa-mir-7976, hsa-mir-8072, hsa-mir-8077, hsa-mir-8081, hsa-mir-8082, hsa-mir-8085, hsa-mir-8086, hsa-mir-877, hsa-mir-922, hsa-mir-92a-1, hsa-mir-92b, hsa-mir-93, hsa-mir-933, hsa-mir-937, hsa-mir-939,
hsa-mir-95, hsa-mir-96, hsa-mir-99a, hsa-mir-99b
